# Dystonia 11

Organism: Homo sapiens
Source: Enrichr library Rare Diseases GeneRIF ARCHS4 Predictions
Set type: genes associated with a disease
Resource: https://www.ncbi.nlm.nih.gov/gene/about-generif

Genes (200):
KNDC1, CAMK2B, UNC5A, MAP3K10, NFASC, SEZ6L2, PSD, PNMA8B, SNCB, FBXL16, SYNGR3, PHYHIP, CA11, PDZD4, PLEKHB1, ADGRL1, SV2A, KIF3C, HPCA, MGAT5B, RPH3A, RAB3A, CHD5, RAP1GAP, ATP2B2,
PREPL, NGEF, LGI3, SYN2, NCDN, TOM1L2, SYT1, GPRASP1, NCS1, VSNL1, GALNT17, CLSTN3, DIRAS2, MAST1, SRCIN1, OLFM1, GABRD, ASPNAT, ATP2B3, MAPT, KLC2, PTPN5, SLC6A17, CHN1, GABBR1,
DIRAS1, APLP1, RAB6B, SCN2A, SHC3, CAMK2N1, GNAO1, RASGRF1, PPFIA4, SV2B, TMEM179, NPTXR, SULT4A1, KIF1A, GRIN1, SYP, SLC1A2, CABP1, SEPTIN5, LYNX1, KLC1, IDS, CALM1, KIAA0513, NAPB,
NYAP1, ADGRB2, BRSK2, PRKCZ, CHRM1, KCNT1, PACSIN1, DOCK3, PHF24, LONRF2, NDRG4, JPH3, MAPK8IP1, RUNDC3A, MTURN, KCNA2, CNTNAP1, APBB1, BRSK1, NSG2, TPPP, SLC8A2, PALM, SCAMP5, TSPAN7,
SYN1, GDI1, ATP6V0E2, THRA, PCDHGC5, SEPTIN4, PPP2R2C, CDK5R2, STMN3, AGAP2, AGAP1, ARNT2, CPLX2, TMEM151A, ATP9A, SPTBN4, AK5, PRKAR1B, CPNE6, MAPRE3, PRRT1, NMNAT2, RP5-1187M17.10, SYT11, TMEM151B,
PPFIA3, MAP1A, MAPK8IP2, B3GAT1, FAIM2, ADAM11, UNC13A, RAPGEF4, CLIP3, ADCY1, CAMK2A, SLC6A7, KCNJ9, SNPH, ATP6V0A1, CCK, KCNC1, VAMP2, CRTC1, NRXN2, SLC25A23, HCN2, PEX5L, SNAP91, PRRT2,
BSN, SCN2B, DLGAP3, ARHGEF25, DNAJC6, IQSEC3, SEPTIN3, SYNGR1, SLC17A7, CALM3, TMOD2, FAM131B, KCNH3, SLC22A17, SNAP25, HPCAL4, CTIF, STX1B, ATP1A3, NRGN, DLG4, STXBP1, RIMS3, ENO2, FAM163B,
DNM1, MAP2, CELF3, CEND1, STX1A, CASKIN1, DLGAP1, CPLX1, SLC12A5, LMTK3, SYNPR, B4GAT1, ANK2, EPB41L1, TUBB4A, KCNJ4, TMEM59L, ABCA2, KCNQ2, SMIM10L2B, ENC1, CADM3, PIANP, KIF5A, CALY
